# Maffucci syndrome

Organism: Homo sapiens
Source: DISEASES (Jensen lab), knowledge channel; confidence from 1 to 5

A syndrome characterized by the presence of multiple enchondromas (benign growths of cartilage) associated with multiple hemangiomas.

Genes annotated directly (2):
- IDH1 (isocitrate dehydrogenase (NADP(+)) 1): confidence 5, MedlinePlus
- IDH2 (isocitrate dehydrogenase (NADP(+)) 2): confidence 5, MedlinePlus

Identifier: DOID:0060221
Synonyms: multiple enchondromatosis, Maffucci type
Parent terms: is a syndrome; is a osteochondrodysplasia
